# KI-20227

Organism: Homo sapiens
Source: DGIdb

Targets (4):
- PDGFRB (platelet derived growth factor receptor beta): inhibitor; GuideToPharmacology
- KDR (kinase insert domain receptor): inhibitor; GuideToPharmacology
- CSF1R (colony stimulating factor 1 receptor): inhibitor; GuideToPharmacology
- KIT (KIT proto-oncogene, receptor tyrosine kinase): inhibitor; GuideToPharmacology
